positive regulation of intrinsic apoptotic signaling pathway in response to osmotic stress (GO:1902220)
Mus musculus, miEAA, GO Annotations indirect mature

microRNAs (1):
- mmu-miR-425-5p
